# gamma-secretase complex

Organism: Bos taurus
Source: Gene Ontology annotations
Aspect: cellular component
Evidence codes: IBA biological aspect of ancestor; IEA electronic annotation; ISS sequence or structural similarity

A protein complex that has aspartic-type endopeptidase activity and contains a presenilin catalytic subunit (either PSEN1 or PSEN2), an APH1 subunit (multiple genes and splice variants exist), nicastrin (NCT), and presenilin enhancer (aka PEN-2 or Psenen), as the core complex. Variants of the complex with different subunit compositions differ in localization and specific substrates. Additionally, variants of the complex exist that contain a additional regulatory subunit as well as the four core subunits; known regulatory subunits include gamma-secretase-activating protein (aka gSAP), TMP1 (aka TMED10), and CD147 antigen (aka basigin). Gamma-secretase cleaves type I transmembrane protein substrates, including the cell surface receptor Notch and the amyloid-beta precursor protein.

Genes annotated directly (6):
- PSEN2 (presenilin 2): part of, IBA; IEA
- TMED10 (transmembrane p24 trafficking protein 10): part of, ISS; IEA
- APH1A (aph-1 homolog A, gamma-secretase subunit): part of, IBA; IEA
- PSENEN (presenilin enhancer, gamma-secretase subunit): part of, ISS; IBA
- APH1B (aph-1 homolog B, gamma-secretase subunit): part of, IEA
- PSEN1 (presenilin 1): part of, ISS; IBA

Identifier: GO:0070765
Synonyms: presenilin complex
Parent terms: is a plasma membrane protein complex; is a catalytic complex
